microRNA family: miR-335-5p
Species: Mus musculus
Database: TargetScan Mouse
Method: predicted from conserved seed matches in 3' UTRs; 8mer sites are usually the strongest, then 7mer-m8 and 7mer-A1

Predicted targets whose best site is 7mer-1a (37):
Acvr1c, Arrdc3, Cbx8, Ccnt2, Cdk13, Dennd6a, Eef2k, Eif2b3, Fam78a, Gpr75, Gscdt, Gtf2b, Hnrnpa2b1, Kdelr1, Kdsr, Map3k2, Myo1d, Nabp1, Nrp1, Pgf, Ppp1r3a, Prkaca, Psmb2, Pygo1, Rsrc2,
Scrt1, Senp2, Septin11, Septin7, Sgms2, Slc26a9, Slc9a9, Sptssa, Stag2, Stx8, Tceal8, Zmym4

Predicted targets whose best site is 7mer-m8 (112):
Acbd4, Adam19, Adcy3, Adcy5, Adgrl2, Ahsa2, Ahsg, Anapc15, Ar, Arf3, Arhgef33, Arih1, Atp1b1, Bcl2l2, Btaf1, Clock, Cnih4, Cnn1, Comtd1, Crim1, Crkl, Crnkl1, Dcaf10, Dclre1b, Dcx,
Dynlt5, Ebf4, Efnb1, Eif4a2, Eif4e2, Elf4, Emc6, Eme2, Etf1, Evi5, F13a1, Fam107b, Fam131b, Fam168a, Fmn1, Fmr1, Frk, Gabrb1, Glipr2, Gspt1, Hdhd2, Hgf, Hnrnpr, Hrct1, Igf2bp2,
Il17rd, Isl1, Kat7, Kcnh5, Kdelr2, Kdm2b, Kmt5a, Lbh, Lcor, Lonrf1, Lratd1, Lrrc8c, Max, Mboat2, Med9, Mtdh, Naa50, Ndfip1, Nipa2, Nr4a3, Nrxn1, Nxph1, Onecut2, Pcdh9, Pcnx1,
Phf20l1, Plxdc2, Ppp6c, Proser1, Prpf38b, Rab11b, Rasa1, Retreg3, Rlim, Rock1, Rps9, Secisbp2l, Sephs1, Sgcd, Sh3bp5, Slc45a4, Slit3, Sorcs1, Spidr, Srgap1, Stard7, Synrg, Tfdp2, Tgm2, Thada,
Tmem260, Trim67, Usf3, Usp28, Usp49, Vangl2, Vav2, Wwp1, Zdhhc8, Zfp113, Zfp326, Zfp592

Predicted targets whose best site is 8mer (104):
Calu, Prss46, Itih4, Shisa6, Gorasp1, Rbfox2, Plekha8, Mdm4, Uprt, Med6, Arhgef37, Zmpste24, Snip1, Gm17590, Fat3, Trim59, Hand1, Dock4, 9030624G23Rik, Il7, Prkaa2, Sh3pxd2a, Asah2, Cables2, Txnl4a,
Tpst1, Arhgap18, Rbmx, Zeb2, Rab3c, Adamts12, Trim26, Sec14l5, Nckap5, Chfr, Numa1, Asph, Pggt1b, Nus1, A330008L17Rik, Ehd1, Nexmif, Cers5, Wapl, Dcph1, Cul4b, Stim2, Fem1c, Gpr63, Klhl15,
Ube2g1, Mpc1, Zranb1, Fkbp1b, Agmo, Lancl3, Acot11, Ndst1, Ppara, Nop16, Sirt4, Nsd3, Dmrt2, Lysmd4, 2510009E07Rik, Zfp654, Rassf2, Tmem184c, Hoxd12, Tgoln1, Rprm, Rbm7, Dnah3, Macir, Glyr1,
Alpk3, Tmod2, Hoxd8, Acadsb, Fasn, Psd3, Npas4, Kdm4c, Prdm11, Cep350, Nucks1, Ptpra, Gstz1, Sp1, Mms19, Naa25, Fam120c, Cln8, Usp6nl, Kcnj4, Rnf141, Ubl4a, Csnk1g1, Daam1, Aptx,
Gzf1, Srek1ip1, Elfn2, Zfp286
